Organism: Gallus gallus
Source: Gene Ontology annotations
Aspect: biological process
Evidence codes: IEA electronic annotation

Genes annotated directly (1):
- PDXP (pyridoxal phosphatase): involved in, IEA

GO term: pyridoxal 5'-phosphate catabolic process
The chemical reactions and pathways resulting in the breakdown of pyridoxal phosphate, pyridoxal phosphorylated at the hydroxymethyl group of C-5, the active form of vitamin B6.
Identifier: GO:0032361
Parent terms: is a vitamin B6 catabolic process; is a pyridoxal 5'-phosphate metabolic process; is a aldehyde catabolic process; is a organophosphate catabolic process
